Gene set: 18310505-TableS6
Species: Homo sapiens
Database: Enrichr library GeneSigDB
Study: PMID:18310505
Set type: gene signatures transcribed from tables of published papers
Resource: https://pubmed.ncbi.nlm.nih.gov/22110038/

Genes (30):
ACACB, AKAP9, AKR1C2, AKR1C3, ATF3, BRINP1, CCL2, CELF2, CHI3L1, CRBN, DENND5B, DPP4, ELN, FZD2, GPNMB, GPX7, HAPLN1, HAS2, HSPA1A, HSPA7, IRX5, KPNA2, MAFF, MFAP5, NDNF,
PEX13, PTN, SHISAL1, SLIT3, VEGFC
